# catabolism

Organism: Homo sapiens
Source: Harmonizome dataset GeneRIF Biological Term Annotations
Set type: biological term
Association: gene-biological term associations from literature-supported statements describing functions of genes
Measurement: association by literature curation

The chemical reactions and pathways resulting in the breakdown of substances, including the breakdown of carbon compounds with the liberation of energy for use by the cell or organism. (Gene Ontology, GO_0009056)

Genes (90):
- A2M (alpha-2-macroglobulin)
- ABAT (4-aminobutyrate aminotransferase)
- ACE (angiotensin I converting enzyme)
- ADAMTS5 (ADAM metallopeptidase with thrombospondin type 1 motif 5)
- AKR1C1 (aldo-keto reductase family 1 member C1)
- AKR1C2 (aldo-keto reductase family 1 member C2)
- ALB (albumin)
- ALPL (alkaline phosphatase, biomineralization associated)
- AOX1 (aldehyde oxidase 1)
- APOA1 (apolipoprotein A1)
- APOA2 (apolipoprotein A2)
- APOA5 (apolipoprotein A5)
- APOB (apolipoprotein B)
- APOBEC3C (apolipoprotein B mRNA editing enzyme catalytic subunit 3C)
- APOC3 (apolipoprotein C3)
- APOE (apolipoprotein E)
- AZGP1 (alpha-2-glycoprotein 1, zinc-binding)
- CACNA1C (calcium voltage-gated channel subunit alpha1 C)
- CBS (cystathionine beta-synthase)
- CD163 (CD163 molecule)
- CETP (cholesteryl ester transfer protein)
- COMT (catechol-O-methyltransferase)
- CRABP1 (cellular retinoic acid binding protein 1)
- CRCP (CGRP receptor component)
- CYP1A1 (cytochrome P450 family 1 subfamily A member 1)
- CYP1B1 (cytochrome P450 family 1 subfamily B member 1)
- CYP24A1 (cytochrome P450 family 24 subfamily A member 1)
- CYP26A1 (cytochrome P450 family 26 subfamily A member 1)
- ETHE1 (ETHE1 persulfide dioxygenase)
- F8 (coagulation factor VIII)
- FCGRT (Fc gamma receptor and transporter)
- FGF23 (fibroblast growth factor 23)
- FUCA1 (alpha-L-fucosidase 1)
- GGACT (gamma-glutamylamine cyclotransferase)
- GLB1 (galactosidase beta 1)
- GLUD1 (glutamate dehydrogenase 1)
- GPIHBP1 (glycosylphosphatidylinositol anchored high density lipoprotein binding protein 1)
- GSTP1 (glutathione S-transferase pi 1)
- GYG1 (glycogenin 1)
- HEXA (hexosaminidase subunit alpha)
- HEXB (hexosaminidase subunit beta)
- HIBCH (3-hydroxyisobutyryl-CoA hydrolase)
- HMGCR (3-hydroxy-3-methylglutaryl-CoA reductase)
- HMOX1 (heme oxygenase 1)
- HP (haptoglobin)
- HTT (huntingtin)
- HYAL2 (hyaluronidase 2)
- IDO1 (indoleamine 2,3-dioxygenase 1)
- IDO2 (indoleamine 2,3-dioxygenase 2)
- IGF1 (insulin like growth factor 1)
- IGFBP1 (insulin like growth factor binding protein 1)
- IL13 (interleukin 13)
- IL6 (interleukin 6)
- LAMTOR1 (late endosomal/lysosomal adaptor, MAPK and MTOR activator 1)
- LCAT (lecithin-cholesterol acyltransferase)
- LEP (leptin)
- LIPG (lipase G, endothelial type)
- LPA (lipoprotein(a))
- LPL (lipoprotein lipase)
- LRP1 (LDL receptor related protein 1)
- LRP1B (LDL receptor related protein 1B)
- MAN1A1 (mannosidase alpha class 1A member 1)
- MAN2C1 (mannosidase alpha class 2C member 1)
- MAOA (monoamine oxidase A)
- MAOB (monoamine oxidase B)
- MAPK14 (mitogen-activated protein kinase 14)
- MIOX (myo-inositol oxygenase)
- MIR23A (microRNA 23a)
- MIR23B (microRNA 23b)
- MYC (MYC proto-oncogene, bHLH transcription factor)
- NPPA (natriuretic peptide A)
- PCSK9 (proprotein convertase subtilisin/kexin type 9)
- PEPD (peptidase D)
- PLAT (plasminogen activator, tissue type)
- PLG (plasminogen)
- PML (PML nuclear body scaffold)
- PNPLA2 (patatin like domain 2, triacylglycerol lipase)
- POR (cytochrome p450 oxidoreductase)
- PPARA (peroxisome proliferator activated receptor alpha)
- PTGS2 (prostaglandin-endoperoxide synthase 2)
- PTHLH (parathyroid hormone like hormone)
- RARA (retinoic acid receptor alpha)
- RBP4 (retinol binding protein 4)
- RRM2B (ribonucleotide reductase regulatory TP53 inducible subunit M2B)
- SAMHD1 (SAM and HD domain containing deoxynucleoside triphosphate triphosphohydrolase 1)
- SERPINC1 (serpin family C member 1)
- SERPINE1 (serpin family E member 1)
- SMOX (spermine oxidase)
- TP53 (tumor protein p53)
- VDR (vitamin D receptor)
